Gene list: ABCA5
Species: Homo sapiens
Database: Harmonizome dataset Pathway Commons Protein-Protein Interactions
Description: ATP-binding cassette, sub-family A (ABC1), member 5. The membrane-associated protein encoded by this gene is a member of the superfamily of ATP-binding cassette (ABC) transporters. ABC proteins transport various molecules across extra- and intracellular membranes. ABC genes are divided into seven distinct subfamilies (ABC1, MDR/TAP, MRP, ALD, OABP, GCN20, and White). This encoded protein is a member of the ABC1 subfamily. Members of the ABC1 subfamily comprise the only major ABC subfamily found exclusively in multicellular eukaryotes. This gene is clustered among 4 other ABC1 family members on 17q24, but neither the substrate nor the function of this gene is known. Alternative splicing of this gene results in several transcript variants; however, not all variants have been fully described. [provided by RefSeq, Jul 2008] (NCBI Entrez Gene Database, 23461)
Link: http://www.ncbi.nlm.nih.gov/gene/23461
Set type: interacting protein
Association: protein-protein associations from low-throughput or high-throughput protein-protein interaction data
Measurement: association by data aggregation

Genes (2):
CYP2E1, NR4A1
